isl1
Homo sapiens, Harmonizome dataset GeneRIF Biological Term Annotations

ISL LIM homeobox 1. This gene encodes a member of the LIM/homeodomain family of transcription factors. The encoded protein binds to the enhancer region of the insulin gene, among others, and may play an important role in regulating insulin gene expression. The encoded protein is central to the development of pancreatic cell lineages and may also be required for motor neuron generation. Mutations in this gene have been associated with maturity-onset diabetes of the young. [provided by RefSeq, Jul 2008] (NCBI Entrez Gene Database, 3670)

Set type: biological term
Association: gene-biological term associations from literature-supported statements describing functions of genes
Measurement: association by literature curation

Genes (16):
ALDH1A3 CCL7 FBXO25 FGF10 GNRHR GPHA2 HNF4A HOXA9 ISL1 LHX3 NES NEUROD1 NEUROG3 PAX4 PDX1 VEGFA
